Organism: Homo sapiens
Source: Harmonizome dataset Rummagene Transcription Factor Associations 2026
Set type: transcription factor
Association: gene-transcription factor associations from automated text-mining of biomedical literature
Measurement: association by text-mining

Genes (47):
- TCHH (trichohyalin)
- GPNMB (glycoprotein nmb)
- PITPNA (phosphatidylinositol transfer protein alpha)
- MMP17 (matrix metallopeptidase 17)
- PDIA6 (protein disulfide isomerase family A member 6)
- INPP5A (inositol polyphosphate-5-phosphatase A)
- RRAGA (Ras related GTP binding A)
- GCK (glucokinase)
- EIF2B5 (eukaryotic translation initiation factor 2B subunit epsilon)
- SIMC1 (SUMO interacting motifs containing 1)
- PRR16 (proline rich 16)
- C22orf23 (chromosome 22 open reading frame 23)
- ITGB3 (integrin subunit beta 3)
- KLF5 (KLF transcription factor 5)
- MET (MET proto-oncogene, receptor tyrosine kinase)
- VPS37C (VPS37C subunit of ESCRT-I)
- PPM1G (protein phosphatase, Mg2+/Mn2+ dependent 1G)
- CPTP (ceramide-1-phosphate transfer protein)
- KIF17 (kinesin family member 17)
- POLB (DNA polymerase beta)
- CIAO2B (cytosolic iron-sulfur assembly component 2B)
- ZNF696 (zinc finger protein 696)
- AGAP4 (ArfGAP with GTPase domain, ankyrin repeat and PH domain 4)
- PRR7 (proline rich 7, synaptic)
- ANAPC11 (anaphase promoting complex subunit 11)
- SPRTN (SprT-like N-terminal domain)
- ZMYND8 (zinc finger MYND-type containing 8)
- MOGS (mannosyl-oligosaccharide glucosidase)
- RGL4 (ral guanine nucleotide dissociation stimulator like 4)
- ZC3H13 (zinc finger CCCH-type containing 13)
- PIGB (phosphatidylinositol glycan anchor biosynthesis class B)
- COX5A (cytochrome c oxidase subunit 5A)
- FAM78B (family with sequence similarity 78 member B)
- NUFIP1 (nuclear FMR1 interacting protein 1)
- PLEKHA3 (pleckstrin homology domain containing A3)
- TMEM182 (transmembrane protein 182)
- WDTC1 (WD and tetratricopeptide repeats 1)
- MSH6 (mutS homolog 6)
- EAPP (E2F associated phosphoprotein)
- CBARP (CACN subunit beta associated regulatory protein)
- NTS (neurotensin)
- PIGO (phosphatidylinositol glycan anchor biosynthesis class O)
- ADAMTS7 (ADAM metallopeptidase with thrombospondin type 1 motif 7)
- RPL35A (ribosomal protein L35a)
- RNF227 (ring finger protein 227)
- SOAT1 (sterol O-acyltransferase 1)
- ZNF282 (zinc finger protein 282)

Set: PMC11462941-CAS-115-2947-s001.pdf-100-MBD2_MBD2
Study: PMC11462941
